# BEN domain containing (BEND)

Organism: Homo sapiens
Source: HGNC gene groups

References: PMID:18203771.

Members (9):
BANP, BEND2, BEND3, BEND4, BEND5, BEND6, BEND7, NACC1, NACC2

Identifier: HGNC group 422
